Relations of Homo sapiens KCNJ3 in MSigDB transcription factor motif sets, through Pathway Commons

KCNJ3 has its expression controlled by FOXM1; NKX2-1.